Gene list: Gavestinel
Species: Homo sapiens
Database: Harmonizome dataset DrugBank Drug Targets
Link: http://www.drugbank.ca/drugs/DB06741
Set type: drug
Association: protein-drug associations by manual literature curation
Measurement: association by literature curation

Genes (11):
UGT1A9 UGT1A1 GRIN1 GRIN2A GRIN2C GRIN3B GRIN2B GRIN2D GRIN3A UGT2B4 UGT1A3
